class II DNA-(apurinic or apyrimidinic site) endonuclease activity (GO:0052720)
Homo sapiens, miEAA, GO Annotations indirect mature

microRNAs (53):
hsa-miR-6764-5p hsa-miR-423-5p hsa-miR-1226-5p hsa-miR-27a-3p hsa-miR-331-5p hsa-miR-1914-3p hsa-miR-1245a hsa-miR-4726-3p hsa-miR-4483 hsa-miR-935 hsa-miR-520g-3p hsa-miR-185-5p hsa-miR-6805-5p hsa-miR-1293 hsa-miR-6782-5p hsa-miR-17-5p hsa-miR-6789-5p hsa-miR-3155a hsa-miR-6734-5p hsa-miR-5194 hsa-miR-1915-3p hsa-miR-3155b hsa-miR-3609 hsa-miR-1197 hsa-miR-6738-5p
hsa-miR-216a-3p hsa-miR-27a-5p hsa-miR-3681-3p hsa-miR-6846-5p hsa-miR-6824-5p hsa-miR-8079 hsa-miR-27b-3p hsa-miR-135a-3p hsa-miR-8062 hsa-miR-6840-3p hsa-miR-2909 hsa-miR-6890-3p hsa-miR-3184-5p hsa-miR-4278 hsa-miR-484 hsa-miR-4651 hsa-miR-597-5p hsa-miR-520h hsa-miR-608 hsa-miR-548ah-5p hsa-miR-6834-5p hsa-miR-7977 hsa-miR-99a-5p hsa-miR-128-3p hsa-miR-6848-5p
hsa-miR-100-5p hsa-miR-4678 hsa-miR-3973
